GO term: cellular response to sodium dodecyl sulfate
Species: Macaca mulatta
Database: Gene Ontology annotations
Description: Any process that results in a change in state or activity of a cell (in terms of movement, secretion, enzyme production, gene expression, etc.) as a result of a sodium dodecyl sulfate (SDS) stimulus.
Identifier: GO:0072707
Synonyms: cellular response to SDS
Parent terms: is a response to sodium dodecyl sulfate; is a cellular response to oxygen-containing compound
Aspect: biological process
Evidence codes: IEA electronic annotation

Genes annotated directly (1):
- ZNF16 (zinc finger protein 16): involved in, IEA
